Set: TIRAP
Species: Homo sapiens
Database: Harmonizome dataset Pathway Commons Protein-Protein Interactions
Description: toll-interleukin 1 receptor (TIR) domain containing adaptor protein. The innate immune system recognizes microbial pathogens through Toll-like receptors (TLRs), which identify pathogen-associated molecular patterns. Different TLRs recognize different pathogen-associated molecular patterns and all TLRs have a Toll-interleukin 1 receptor (TIR) domain, which is responsible for signal transduction. The protein encoded by this gene is a TIR adaptor protein involved in the TLR4 signaling pathway of the immune system. It activates NF-kappa-B, MAPK1, MAPK3 and JNK, which then results in cytokine secretion and the inflammatory response. Alternative splicing of this gene results in several transcript variants; however, not all variants have been fully described. [provided by RefSeq, Jul 2008] (NCBI Entrez Gene Database, 114609)
Link: http://www.ncbi.nlm.nih.gov/gene/114609
Set type: interacting protein
Association: protein-protein associations from low-throughput or high-throughput protein-protein interaction data
Measurement: association by data aggregation

Genes (62):
APP, ARAF, BTK, CAPN1, CASP1, CCDC47, CD14, CD247, CD36, CHUK, DNAJC3, DVL1, DVL2, DVL3, EIF2AK2, IKBKB, IKBKG, IL33R, IRAK1, IRAK2, IRAK3, IRAK4, JAK1, KAT2A, LRRK1,
LTN1, LY96, MAP3K7, MPP3, MYD88, NF1, PCNA, PDS5A, PIK3R1, PIP4K2A, PIP4K2B, PIP5K1A, PIP5K1B, PIP5K1C, PRKRA, PTEN, RNF216, RPTOR, SAMHD1, SIGIRR, SNRNP200, SOCS1, STAT3, STT3A, TAB1,
TAB2, TICAM1, TICAM2, TLR2, TLR4, TLR6, TNFSF9, TRAF6, TRAM1, UBC, UBR1, UBR2
